Curated Gene Ontology annotations of one organism
Evidence codes: EXP inferred from experiment

extracellular region (cellular component, GO:0005576)
- Q5K0E0 (Potassium channel toxin alpha-KTx 15.7): located in, EXP PMID:15808902

Organism: Androctonus amoreuxi
